Organism: Bos taurus
Source: Gene Ontology annotations
Aspect: biological process
Evidence codes: IEA electronic annotation; ISS sequence or structural similarity

Genes annotated directly (2):
- DTNBP1 (dystrobrevin binding protein 1): involved in, ISS
- SNCA (synuclein alpha): involved in, IEA

GO term: regulation of dopamine secretion
Any process that modulates the frequency, rate or extent of the regulated release of dopamine.
Identifier: GO:0014059
Parent terms: is a regulation of catecholamine secretion
Regulates: regulates dopamine secretion
